Organism: Mus musculus
Source: RegNetwork

Targets (367):
Itgav Pcif1 Pkp2 Pgm2l1 Ctbp2 Pnma8a Sv2a Sec23a Cdk6 Arl4c Gramd1a Nek9 Iqsec3 Arhgef4 Kpnb1 Eif4e Cds2 Sh2b1 Rbm25 Fubp3 Jcad Fut8 Cbfa2t2 Osm Emcn
Gapvd1 Atxn2l Ptma Dnajc7 Mctp2 Slc6a4 Lin28b Esrp1 Rasa1 Atp6v1g2 Vsig8 Arhgef37 Fbxo33 Zkscan1 Fbn2 Fosl2 Nbea Stmn4 Enc1 Kdm6b Dgcr2 Mef2a Shisa5 Tbr1 Ankrd52
Snrnp70 Slitrk3 Cplx3 Magix Prr9 Zscan20 Ddx3x Faf1 Rmnd5a Ralgps1 Kl Creb3 Etl4 Zfp704 Selenot Sfn Nfatc3 Ddx50 Bsn Gls Pik3r5 Tspan3 AI836003 4930544L04Rik Hivep1
Slc6a5 Ctnnd1 Oser1 Dmrtc2 Tex48 Il9r Riiad1 Psmd14 Sec23b Slc20a1 Ppp3r1 Ino80d Aamp Celf1 Cxcr3 Tmpo Hoxc6 Dynll2 Filip1l Dock7 Gsk3b Neo1 Msantd3 Fbxl3 Oat
Mrps26 Kmt2a Armcx3 Sfxn5 Smtnl2 Nkx2-2 Bacc1 BC057022 Trp53inp1 Wdr33 Trmt1l Antxr2 Skida1 Pcdh17 BC030336 Pithd1 Ankrd17 Fmnl2 Efna5 Gtf2a1l Rab29 Septin8 Atxn1l Fmn1 Rsrc2
Irs4 Nudt7 Pfn2 Ube2d2a Ilf3 Carmil1 Fut9 Mbnl3 Mllt6 Ptprz1 Tmtc2 Zbtb26 Glyctk Socs6 Nrf1 Trip12 Myct1 Fam98a Lrp8 Far1 Mavs Zcchc12 Abcc5 Syn2 BC031181
Vat1 Dach1 Camk2n1 Cebpg Id4 Lasp1 Kansl3 Itgb3 Arfgef1 Setd7 Ncoa2 Rassf1 Fkbp1b Pdrg1 Hycc2 Tfdp2 Sox30 Nudc Cdon Mitf Otud7b Tns2 Gsk3a Smim33 Fubp1
Adra1b Birc6 Zranb3 Ttll6 Gripap1 Pcf11 Arhgef10l Dcp2 Cpped1 Pgrmc2 Eri3 Arid1b 4930555G01Rik Rsbn1 Zic4 Bex3 Cenpv Flnc Sec22a Pdgfra Desi1 Plppr4 Hoxb8 Capzb Khdrbs3
Vwa3b Uba3 Ankrd33b Zfyve28 Aar2 Tanc2 Zfp879 Zfp462 Slc1a6 Dkk1 Sorcs3 Rexo5 Washc4 Dcx E2f3 Chst15 Mrfap1 Zfp365 Muc19 Afp En1 Zeb2 Ntpcr Zmat2 Asxl2
Dolpp1 Terb1 Ptger4 Dnajc18 Epc1 Dcaf12 Mcts1 Ppp1r3c B3galt1 Zeb1 Yeats2 Mylk2 Sh3rf1 Spmip9 Plekha1 Cog3 Mmrn1 Pak1 Znrf3 Rgs8 Xkrx Septin3 Nab2 Zfp939 Hcfc1r1
Mapkapk2 Nsd1 Wwp2 Ate1 Nek11 Sema3d Rapgefl1 Zbtb4 Sox6 Mex3a Syde1 Slc6a8 Cdc27 Kdsr Tasor Spock2 Zzz3 Pias1 Tmem35a Adissp Ank2 Slc17a7 Cnpy4 Col2a1 Mmab
Ntrk2 Prpf40b Polr2m Kap Cbx5 Rad23b Hipk1 Nip7 Tsn Fzd5 Cmtm4 Smpdl3a Zfp106 Fbln7 Limd1 Pecr Dok2 Rictor Immt Odc1 Rcbtb1 Bloc1s5 Polr3d Fam53c Galnt12
Oxnad1 Gm11437 Mink1 Wbp1l Memo1 Ino80 Arhgap21 Inppl1 Exoc6b Atp2b1 Insig2 Sbno1 Kctd6 Ppp1r3f Eda Rab6a Pdgfa Cxcl12 Slitrk4 Ncmap Adgrg2 Tafa3 Eea1 Rap2a Map4k4
Etaa1 Btn2a2 Unc119 Ankrd49 Klra2 Trim24 Ubap2l Tiam1 Fabp5 Cst6 Runx1t1 Col1a2 Rps6kb1 Myl6 Cnnm1 Nrxn1 Npepps Pou6f2 Lrrc20 Iffo2 Vegfa Bcl2l1 Gdi1 Ep300 Mefv
Tmem106b Ltb Col6a4 Samd4 Sfmbt1 Sncb Ankrd12 Gtf2a1 Rgs17 Snip1 Kcne4 Wdr77 Wnt10b Zfhx4 Nck2 Clock Tasp1

Regulator: mmu-miR-342-3p
